Structure: ADFR
Species: Caenorhabditis elegans
Database: WormBase anatomy annotations
Description: Amphid neuron, prob. chemosensory
Identifier: WBbt:0003999
Parent terms: is a lateral ganglion right neuron; is a ADF; is a head neuron; is a embryonic cell; part of amphid right sensillum
Child terms with annotated genes: amphid process (5)

Genes expressed here (89):
- aho-3 (Alpha/beta hydrolase domain-containing protein aho-3): WBPaper00040997
- arrd-4 (Arrestin C-terminal-like domain-containing protein): WBPaper00060815 | enriched, WBPaper00061340
- bas-1 (Aromatic-L-amino-acid decarboxylase): WBPaper00024422; WBPaper00060815 | enriched, WBPaper00061340
- cat-1 (Major facilitator superfamily (MFS) profile domain-containing protein): WBPaper00003348
- cat-4 (GTP cyclohydrolase 1): WBPaper00005354 | enriched, WBPaper00061340
- ceh-19 (Homeobox protein ceh-19): WBPaper00041911; WBPaper00060123 | enriched, WBPaper00061340
- ceh-9 (Homeobox protein ceh-9): WBPaper00060123; WBPaper00060815
- che-3 (Cytoplasmic dynein 2 heavy chain 1): WBPaper00004136 | enriched, WBPaper00061340
- che-7 (Innexin): WBPaper00034741 | enriched, WBPaper00061340
- cho-1 (High-affinity choline transporter 1): WBPaper00049020; WBPaper00060815
- csk-1 (Serine-threonine/tyrosine-protein kinase catalytic domain-containing protein;Tyrosine-protein kinase csk-1): WBPaper00005681
- daf-2 (Insulin-like receptor subunit beta;Protein kinase domain-containing protein;receptor protein-tyrosine kinase): WBPaper00045124
- daf-25 (Dauer abnormal formation protein 25): WBPaper00037836
- die-1 (C2H2-type domain-containing protein): WBPaper00024291
- dkf-1 (Serine/threonine-protein kinase dkf-1): WBPaper00027322
- dop-6 (G-protein coupled receptors family 1 profile domain-containing protein): WBPaper00050525; WBPaper00060815
- dyf-3 (Clusterin-associated protein 1 homolog): WBPaper00024960 | enriched, WBPaper00061340
- dylt-1 (DYnein Light chain (Tctex type)): WBPaper00039784 | enriched, WBPaper00061340
- egl-30 (Guanine nucleotide-binding protein subunit alpha): WBPaper00041990
- egl-43 (Zinc finger protein egl-43): WBPaper00003422 | enriched, WBPaper00061340
- elc-2 (Elongin-C): WBPaper00053515 | enriched, WBPaper00061340
- elpc-1 (Elongator complex protein 1): WBPaper00034713
- elpc-3 (Elongator complex protein 3): WBPaper00034713
- flp-12 (FMRF-Like Peptide): WBPaper00060815
- flp-21 (GLGPRPLRF-amide): WBPaper00033058; WBPaper00050713
- flp-34 (FMRF-Like Peptide): WBPaper00059878 | enriched, WBPaper00061340
- flp-6 (QQDSEVEREMM): uncertain, WBPaper00006052
- glb-5 (Globin domain-containing protein): WBPaper00032998
- gpa-10 (Guanine nucleotide-binding protein alpha-10 subunit): WBPaper00003465
- gpa-13 (Guanine nucleotide-binding protein alpha-13 subunit): WBPaper00003465; WBPaper00060815 | enriched, WBPaper00061340 | uncertain, WBPaper00024365
- gpa-18 (G Protein, Alpha subunit): WBPaper00060815 | enriched, WBPaper00061340
- gpa-3 (Guanine nucleotide-binding protein alpha-3 subunit): WBPaper00002707; WBPaper00060815 | enriched, WBPaper00061340
- hlh-3 (Helix-loop-helix protein 3): WBPaper00053860 | enriched, WBPaper00061340
- ins-1 (Insulin-like peptide INSL5): WBPaper00028757
- ins-7 (Insulin-like peptide 7;putative insulin-like peptide beta-type 4): WBPaper00041975
- inx-19 (Innexin-19): WBPaper00029404; WBPaper00041675
- kvs-1 (BTB domain-containing protein): WBPaper00005801
- lag-1 (Suppressor of hairless protein homolog): WBPaper00061641 | enriched, WBPaper00061340
- lgc-56 (Ligand-Gated ion Channel;Ligand-gated ion channel 50): WBPaper00060815
- lin-11 (Protein lin-11): WBPaper00003025; WBPaper00004906; WBPaper00049020; 3 more
- lin-29 (C2H2-type domain-containing protein;Zinc finger transcription factor lin-29): WBPaper00055982
- lin-41 (Protein lin-41): WBPaper00061922
- lite-1 (High-energy light unresponsive protein 1): WBPaper00046411
- lst-1 (Lateral signaling target 1 protein): WBPaper00006194
- mab-3 (Protein male abnormal 3): WBPaper00004324; WBPaper00055982
- mapk-15 (Mitogen-activated protein kinase 15): WBPaper00051560; WBPaper00053550 | enriched, WBPaper00061340
- mgl-3 (G-protein coupled receptors family 3 profile domain-containing protein): WBPaper00032082; WBPaper00060815
- mod-5 (Transporter): WBPaper00038521
- mps-1 (MiRP K channel accessory Subunit): WBPaper00005801
- mps-2 (MiRP K channel accessory Subunit): WBPaper00025063
- mps-3 (MiRP K channel accessory Subunit): WBPaper00025063
- ncs-1 (Neuronal calcium sensor 1): WBPaper00004666 | enriched, WBPaper00061340
- nhr-36 (Nuclear hormone receptor E75): WBPaper00024671
- nhr-67 (Nuclear hormone receptor family member nhr-67): WBPaper00035106
- nlp-3 (Neuropeptide-Like Protein): WBPaper00004975; WBPaper00056096 | enriched, WBPaper00061340
- nlp-7 (Neuropeptide-like protein 7): WBPaper00024671
- nmur-1 (G-protein coupled receptors family 1 profile domain-containing protein): WBPaper00059641
- npr-2 (G-protein coupled receptors family 1 profile domain-containing protein): WBPaper00046166
- npr-5 (G-protein coupled receptors family 1 profile domain-containing protein): WBPaper00033064
- ntr-1 (G-protein coupled receptors family 1 profile domain-containing protein;Nematocin receptor 1): WBPaper00041683; WBPaper00041684
- ntr-2 (Nematocin receptor 2): WBPaper00041684
- ocr-2 (Ion transport domain-containing protein): WBPaper00005350; WBPaper00024918 | enriched, WBPaper00061340
- odr-3 (Guanine nucleotide-binding protein alpha-17 subunit): WBPaper00002996; WBPaper00024365 | enriched, WBPaper00061340
- odr-4 (Odorant response abnormal protein 4): WBPaper00003063; WBPaper00044965 | enriched, WBPaper00061340
- odr-8 (Ufm1-specific protease): WBPaper00044965 | enriched, WBPaper00061340
- osm-3 (Osmotic avoidance abnormal protein 3): WBPaper00002154 | enriched, WBPaper00061340
- osm-6 (Intraflagellar transport protein 52 C-terminal domain-containing protein): WBPaper00002980 | enriched, WBPaper00061340
- osm-9 (Ion transport domain-containing protein): WBPaper00002930
- pat-4 (Integrin-linked protein kinase homolog pat-4): uncertain, WBPaper00044579
- pdfr-1 (Calcitonin receptor-like protein 1): WBPaper00060815
- pnc-1 (nicotinamidase): WBPaper00045161 | enriched, WBPaper00061340
- qdpr-1 (Dihydropteridine reductase): WBPaper00046585 | uncertain, WBPaper00044605
- snf-5 (Sodium-dependent transporter snf-5): WBPaper00042235
- srb-6 (Serpentine receptor class beta-6): WBPaper00002314; WBPaper00060815
- src-1 (Tyrosine protein-kinase src-1): WBPaper00005681
- srd-1 (Serpentine receptor class delta-1): WBPaper00002314; WBPaper00056274
- srh-142 (Serpentine Receptor, class H): WBPaper00046333; WBPaper00053510
- srt-70 (Serpentine Receptor, class T): WBPaper00053510 | enriched, WBPaper00061340
- srx-12 (G-protein coupled receptors family 1 profile domain-containing protein): WBPaper00053510 | enriched, WBPaper00061340
- sul-2 (Sulfatase N-terminal domain-containing protein): WBPaper00060837
- syg-1 (Ig-like domain-containing protein;Synaptogenesis protein syg-1): WBPaper00033047
- tax-6 (Serine/threonine-protein phosphatase 2B catalytic subunit): WBPaper00005148
- tba-9 (Tubulin alpha chain): WBPaper00036195
- tmc-1 (Transmembrane channel-like protein 1): WBPaper00041946
- tph-1 (Biopterin-dependent aromatic amino acid hydroxylase family profile domain-containing protein): WBPaper00003903; WBPaper00028350; WBPaper00031671; 6 more
- ttx-7 (Inositol monophosphatase ttx-7): WBPaper00028886 | enriched, WBPaper00061340
- unc-17 (Vesicular acetylcholine transporter unc-17): WBPaper00049020
- vhl-1 (von Hippel-Lindau tumor suppressor homolog): WBPaper00053515
- xbx-9 (XK-related protein): WBPaper00053550

Genes expressed here: WBPaper00024994 | enriched, WBPaper00061340 (8):
cank-26 dyf-11 C33A12.4 K07C11.10 R102.2 Y55D5A.1 nphp-4 nphp-1

Genes expressed here: WBPaper00053510 (5):
srd-15 srsx-28 srsx-29 srt-68 srxa-1

Genes expressed here: WBPaper00060123 (13):
- ceh-100 (Homeobox domain-containing protein)
- ceh-21 (Homeobox protein ceh-21)
- ceh-23 (Homeobox protein ceh-23)
- ceh-38 (Homeobox protein ceh-38;One cut domain family member)
- ceh-39 (Homeobox protein ceh-39)
- ceh-44 (Homeobox protein cut-like ceh-44)
- ceh-58 (Homeobox domain-containing protein)
- ceh-74 (Homeobox domain-containing protein)
- ceh-82 (Homeobox domain-containing protein)
- ceh-88 (Homeobox domain-containing protein)
- ceh-89 (Homeodomain-only protein)
- nsy-7 (Transcription factor nsy-7)
- zfh-2 (Zinc Finger and Homeobox;Zinc finger homeobox protein 4;Zinc finger protein)

Genes expressed here: WBPaper00060123 | enriched, WBPaper00061340 (4):
ceh-30 ceh-41 ceh-48 ceh-57

Genes expressed here: enriched, WBPaper00061340 (452):
acs-13, affl-1, AH9.3, amt-2, anoh-1, aqp-12, arf-6, arl-13, arl-3, B0228.1, B0250.18, bath-39, bbs-1, bbs-2, bbs-4, bbs-5, bbs-8, bbs-9, bkip-1, C01H6.3, C03C10.2, C03C10.5, C03F11.4, C04A11.2, C04E6.8,
C04E7.3, C06E2.1, C06E2.2, C06E7.4, C08F1.6, C14A11.5, C14E2.4, C14E2.5, C14E2.6, C17E4.1, C17E4.19, C17E4.2, C17E4.20, C17H11.2, C18D11.7, C23G10.10, C24H12.2, C25B8.8, C25E10.10, C26G2.2, C27A2.7, C27A2.8, C33E10.1, C34F6.5, C34F6.7,
C35D10.12, C35E7.11, C35E7.2, C39B10.1, C39D10.5, C40A11.6, C41A3.2, C42D4.18, C43H6.6, C44B11.1, C44B11.6, C48B4.3, C50B8.4, C54G6.2, C56G2.9, catp-3, ccch-2, ccep-135, ccep-290, cdkl-1, cec-8, ceh-62, ceh-90, ceph-41, cert-1,
ces-1, cest-29, cey-4, cfap-20, cfap-36, che-10, che-11, che-13, che-2, cka-2, cla-1, clc-7, clp-6, cls-1, cnnm-1, cog-1, cpb-2, cpna-4, cwp-2, cyp-34A6, cyp-43A1, daf-10, daf-19, daf-28, daf-3,
daf-7, del-2, del-3, dhhc-11, dnj-25, dop-3, dro-1, dyf-1, dyf-13, dyf-17, dyf-18, dyf-19, dyf-2, dyf-5, dyf-6, dyf-7, dylt-2, dzpr-1, E02A10.3, efn-2, efn-4, egl-46, eri-6, ethe-1, eva-1,
F01E11.3, F07C6.4, F08C6.5, F09E5.12, F10C1.9, F10E9.1, F13E9.11, F17A9.4, F18A11.5, F18E9.1, F18G5.1, F19G12.3, F20G2.6, F22F1.2, F25E5.16, F27C1.11, F29A7.8, F33A8.7, F33E2.10, F33E2.5, F35C11.4, F38B7.10, F38B7.3, F40H3.1, F41E7.9,
F42G2.5, F44E5.4, F44E5.5, F44G4.7, F46C5.9, F46H5.5, F47G4.5, F48E3.6, F48E3.9, F49E12.8, F49H12.3, F52E4.5, F53B1.2, F53C3.4, F53G12.4, F54B8.4, F54D5.9, F54H5.14, F55A4.3, F55D12.1, F58B4.6, F58F9.1, F59B10.2, famh-161, fbxa-103,
fbxa-24, fbxa-27, fbxa-69, fbxa-81, fbxb-100, fbxb-106, fbxb-107, fbxb-108, fbxb-115, fbxb-18, fbxb-19, fbxb-26, fbxb-44, fbxb-45, fbxb-67, fbxb-69, fbxb-70, fbxb-77, fbxb-78, fbxb-8, fbxc-15, fbxc-17, fbxc-20, fbxc-25, fbxc-53,
fkh-8, flp-19, flp-24, fmi-1, fmil-1, gasr-8, glb-12, glb-25, gogo-1, gpa-2, gpc-1, gst-39, gst-40, H04J21.1, H06I04.5, H10D18.1, H41C03.3, hda-2, hda-5, hlh-14, hot-4, hot-9, hsd-2, hsp-16.2, hsp-16.41,
hsp-16.48, ife-1, ift-139, ift-20, ift-43, ift-74, ift-81, ifta-1, ifta-2, igcm-1, inpp-1, ins-18, ist-1, jbts-14, jmjd-5, K02B12.2, K04F10.2, K07E3.9, K07H8.12, K08C7.4, K08E7.6, K08H10.10, K12H6.12, kcnl-2, klp-13,
kqt-1, lact-4, lelo-3, lgc-20, lim-4, lntl-1, M01A8.1, M01D1.12, magu-2, maph-9, math-34, meic-1, met-1, mfb-1, mks-1, mks-2, mks-3, mks-5, mks-6, mksr-1, mksr-2, mlh-1, nekl-1, nhr-105, nhr-11,
nhr-125, nhr-137, nhr-138, nhr-157, nhr-158, nhr-167, nhr-197, nhr-230, nhr-236, nhr-258, nhr-283, nhr-47, nhr-51, nhr-52, nlg-1, nlp-1, nlp-35, nlp-68, npr-7, nssp-1, nssp-28, nssp-5, nssp-63, nssp-78, nssp-80,
nssp-81, nstp-6, nud-1, osm-1, osm-12, osm-5, osta-1, paf-1, pcmd-1, PDB1.1, pdl-1, pkc-2, plx-2, pqn-15, ptb-1, ptp-1, ptp-8, qui-1, R01E6.7, R01H2.8, R04E5.7, R07B7.6, R07E5.17, R102.1, rab-28,
ral-1, rep-1, rgs-3, rip-1, rom-2, rpi-1, rpi-2, rund-1, sax-7, sbt-1, sdz-14, sft-1, snf-1, snt-1, spi-2, spig-12, srg-53, srg-7, srh-200, sri-47, sri-48, srp-6, srsx-6, srt-67, srt-69,
srw-87, ssr-2, sti-1, sto-1, sto-3, str-109, syd-9, T01B10.5, T01D3.3, T02C1.2, T02E9.5, T02G5.3, T05C12.8, T05G5.5, T06G6.3, T10B5.4, T13A10.2, T13C2.7, T14B1.1, T19D12.6, T21B4.15, T24B8.7, T28C12.6, tag-4, talp-3,
tba-5, tbb-4, tbc-20, tbc-7, tcl-2, tctn-1, tkr-3, tmem-107, tmem-138, tmem-145, tmem-17, tmem-189, tmem-218, tmem-231, tpan-1, tppp-1, trpp-4, trx-1, trx-4, ttbk-7, ttc-39B, ttll-11, tub-1, twk-14, uba-1,
ugt-50, unc-2, unc-33, unc-83, W04A8.3, W09H1.1, wdr-54, wdr-60, xbx-1, xbx-3, xbx-4, Y102A11A.2, Y102A11A.9, Y106G6H.13, Y113G7A.14, Y13C8A.1, Y17D7B.10, Y22D7AL.16, Y37F4.5, Y38H6C.24, Y39A1A.27, Y39B6A.9, Y44E3A.1, Y47G6A.32, Y50C1A.2,
Y52B11B.1, Y53G8AL.1, Y53G8AM.4, Y54F10BM.9, Y66D12A.30, Y6B3B.1, Y71F9AL.6, Y73F8A.5, ZC13.10, ZC13.2, ZC132.11, ZC132.3, ZC21.10, ZC328.3, ZC373.5, zchc-1A, zhp-3, ZK1236.9, ZK287.1, ZK430.5, ZK682.7, ZK792.7, ZK809.5, ZK813.5, ZK994.6,
znf-474, zyg-8

Further genes annotated to more specific terms (4):
- hda-4 (Histone deacetylase 4)
- arr-1 (Beta-arrestin arr-1)
- pam-1 (Puromycin-sensitive aminopeptidase)
- arrd-6 (Arrestin C-terminal-like domain-containing protein)
